Organism: Homo sapiens
Source: Harmonizome dataset GO Biological Process Annotations
Set type: biological process
Association: gene-biological process associations from curated gene annotations
Measurement: association by literature curation

Genes (14):
- BMP7 (bone morphogenetic protein 7)
- FOXF2 (forkhead box F2)
- HIPK1 (homeodomain interacting protein kinase 1)
- HIPK2 (homeodomain interacting protein kinase 2)
- IHH (Indian hedgehog signaling molecule)
- KDM2B (lysine demethylase 2B)
- LRP5 (LDL receptor related protein 5)
- LRP6 (LDL receptor related protein 6)
- PAX6 (paired box 6)
- SP1 (Sp1 transcription factor)
- SP3 (Sp3 transcription factor)
- TBX2 (T-box transcription factor 2)
- TH (tyrosine hydroxylase)
- ZEB1 (zinc finger E-box binding homeobox 1)

Set: embryonic camera-type eye morphogenesis
The process in which the anatomical structures of the eye are generated and organized during embryonic development. (Gene Ontology, GO_0048596)
Link: http://amigo.geneontology.org/amigo/term/GO:0048596
